# nasal type extranodal NK/T-cell lymphoma

Organism: Danio rerio
Source: Alliance of Genome Resources disease annotations
Evidence codes: IEA electronic annotation

A mature T-cell and NK-cell lymphoma that is characterized by an often angiocentric and angiodestructive cellular infiltrate composed of EBV positive NK/T cells.

Associated genes (8):
- abcb4 (ATP binding cassette subfamily B member 4): marker via orthology, IEA based on ABCB1 (Hsa)
- fas (Fas cell surface death receptor): implicated via orthology, IEA based on FAS (Hsa)
- gpx3 (glutathione peroxidase 3): marker via orthology, IEA based on GPX3 (Hsa)
- prdm1a (PR domain containing 1a, with ZNF domain): marker via orthology, IEA based on PRDM1 (Hsa)
- prdm1b (PR domain containing 1b, with ZNF domain): marker via orthology, IEA based on PRDM1 (Hsa)
- prdm1c (PR domain containing 1c, with ZNF domain): marker via orthology, IEA based on PRDM1 (Hsa)
- si:ch211-241b2.5 (si:ch211-241b2.5): marker via orthology, IEA based on CD274 (Hsa)
- stat3 (signal transducer and activator of transcription 3 (acute-phase response factor)): marker via orthology, IEA based on STAT3 (Hsa)

Identifier: DOID:0080797
Synonyms: extranodal NK-T-cell lymphoma; Extranodal NK T Cell Lymphoma, Nasal; Extranodal NK T Cell Lymphoma, Nasal and Nasal Type; Extranodal NK-T-Cell Lymphomas
Parent terms: is a mature T-cell and NK-cell lymphoma; is a T-cell non-Hodgkin lymphoma; is a nasal cavity cancer
